Organism: Sus scrofa
Source: Gene Ontology annotations
Aspect: biological process
Evidence codes: IBA biological aspect of ancestor; IEA electronic annotation; ISS sequence or structural similarity

Genes annotated directly (2):
- FAM120B (family with sequence similarity 120 member B): involved in, IBA
- PPARG: involved in, ISS

Genes annotated directly: involved in, IEA (4):
ALOXE3, PDK3, PPARA, RXRA

GO term: peroxisome proliferator activated receptor signaling pathway
A nuclear receptor-mediated signaling pathway initiated by a ligand binding to an intracellular peroxisome proliferator activated receptor (alpha, beta or gamma) of the nuclear receptor protein family, and ending with regulation of a downstream cellular process, e.g. transcription.
Identifier: GO:0035357
Synonyms: peroxisome proliferator activated receptor signalling pathway; peroxisome proliferator-activated receptor signaling pathway; PPAR signaling pathway
Parent terms: is a nuclear receptor-mediated signaling pathway
